# larval dorsal multidendritic neuron ddaC

Organism: Drosophila melanogaster
Source: Alliance of Genome Resources curated wild-type expression

Larval class IV multidendritic neuron whose cell body is located fairly centrally among the dendritic arborizing neurons of the dorsal sensory cluster (Grueber et al., 2002; Orgogozo and Grueber, 2005). Its dendrites cover a dorsal region of the body wall of its segment and do not overlap with the dendrites of the anterior ventral (vdaa) neuron (Grueber et al., 2002). Its axon terminals are found in a dorsal region of the nociceptive neuropil (Li et al., 2019).

Genes expressed here (13):
- kn (knot): (embryonic stage 15, immunohistochemistry) PMID:18234173
- ct (cut): (embryonic stage 16, immunohistochemistry) PMID:12654247
- Ten-m (Tenascin major): (third instar larval stage, in situ reporter) PMID:24290980
- smid (smallminded): (third instar larval stage, in situ reporter) PMID:22764047
- RluA-1 (RluA pseudouridine synthase 1): (third instar larval stage, in situ reporter) PMID:33028630
- Trim9 (Tripartite motif containing 9): (third instar larval stage, in situ reporter) PMID:21338947; (embryonic stage 15, immunohistochemistry) PMID:22084112
- tutl (turtle): (third instar larval stage, immunohistochemistry) PMID:19783736; (third instar larval stage, in situ reporter) PMID:21811639
- brm (brahma): (third instar larval stage, immunohistochemistry) PMID:21982371; (prepupal stage P2, immunohistochemistry) PMID:21982371; 3 more
- ppk (pickpocket): (larval stage, in situ reporter) PMID:16980964; (prepupal stage P2, in situ reporter) PMID:19799768; 4 more
- sn (singed): (third instar larval stage, in situ reporter) PMID:22764047
- Mical (Molecule interacting with CasL): (prepupal stage P1, in situ reporter) PMID:24068890; (prepupal stage P1, immunohistochemistry) PMID:24068890
- lola (longitudinals lacking): (third instar larval stage, immunohistochemistry) PMID:24290980
- mbl (muscleblind): (third instar larval stage, in situ reporter) PMID:16507587

Further genes annotated to more specific terms (5):
Rh6, TrpA1, dar1, elav, brat

Identifier: FBbt:00002027
Synonyms: larval C4da D neuron; larval class IV dendritic arborization dorsal neuron
Parent terms: is a larval dorsal multidendritic neuron; is a larval multidendritic class IV neuron
Child terms with annotated genes: abdominal dorsal multidendritic neuron ddaC (10)
